medium chain acyl-CoA dehydrogenase deficiency
Homo sapiens, Rat Genome Database disease ontology annotations

A lipid metabolism disorder that is characterized by a deficiency of the enzyme medium chain acyl-CoA dehydrogenase that results in the inability to convert medium chain fatty acids to energy, particularly during fasting.

Identifier: DOID:0080153
Synonyms: ACADMD; ACADM deficiency; Carnitine Deficiency Secondary To Medium-Chain Acyl-Coa Dehydrogenase Deficiency; deficiency of medium-chain acyl-coa dehydrogenase; MCAD; MCAD deficiency
Parent terms: is a lipid metabolism disorder
Evidence codes: EXP inferred from experiment; IAGP association of genotype and phenotype; ISS sequence or structural similarity

Genes annotated directly (1):
- ACADM (acyl-CoA dehydrogenase medium chain): EXP from CTD; IAGP from ClinVar; IAGP from OMIM; 53 more
